SNU398
Homo sapiens, Harmonizome dataset CCLE Cell Line Gene Mutation Profiles

Set type: cell line
Association: gene-cell line associations by mutation of gene in cell line
Measurement: gene mutation by hybrid capture sequencing

Genes (106):
ARNT, ASTN1, FOXP1, PAX3, NOTCH4, STK31, CYP1B1, DPYD, SLCO4A1, LEMD1, TEC, BRD4, DMPK, SEPTIN9, NUP98, TRIP11, MED13L, TMEM123, VEGFC, WDHD1, PGR, ESR1, BRCA2, DGKB, ADAMTS20,
ROBO2, PIK3C2G, MAF, STK24, NUP133, PRKCA, TOP2B, TTN, GRIA3, ITPR2, ETV1, CEP43, NEK3, NR4A3, GLI3, TRIM28, RPS6KA5, ZNF521, EML4, ADGRG4, STK25, FGFR3, AAK1, CLTCL1, NLRP3,
NPR1, GTSE1, MECOM, TLK1, MAP2K1, CREB3L2, EPHA6, MAP3K14, CARD10, HNF1A, NCAM1, PLCG1, MAML3, MYB, TTBK1, PDCD11, GUCY2C, CACNB2, LSP1, PDE4DIP, NPM1, PAXIP1, CDK11B, RBPJ, PRKDC,
CTNNB1, PER1, PEAK1, TP63, TNFSF11, GCNT2, SS18L1, DACH1, FLT4, AKAP12, RHPN2, PDK4, AURKC, BCL3, ITGB1, ACVR1B, CHD8, IL17RD, ILK, FN1, MYLK3, LMO2, NR1H2, ALPK1, NTRK1,
ADAM28, DST, WEE2, RECQL4, NYNRIN, EIF3A
